iron-sulfur cluster chaperone activity
Aspergillus nidulans FGSC A4, Gene Ontology annotations

Binding to an iron-sulfur cluster and delivering it to an acceptor molecule.

Identifier: GO:0140132
Synonyms: iron-sulfur cluster carrier activity
Parent terms: is a metallochaperone activity
Aspect: molecular function
Evidence codes: IEA electronic annotation

Genes annotated directly (1):
- ANIA_04655 (putative iron-sulfur cofactor synthesis protein (Isu1)): enables, IEA
